Organism: Homo sapiens
Source: Probes & Drugs

Targets (4):
- RPS6KA6 (ribosomal protein S6 kinase A6): biochemical pActivity 9.52
- RPS6KA3 (ribosomal protein S6 kinase A3): biochemical pActivity 6.84
- RPS6KA2 (ribosomal protein S6 kinase A2): biochemical pActivity 7.7
- RPS6KA1 (ribosomal protein S6 kinase A1): biochemical pActivity 8.7

Compound: US10081632, Compound 25
